Set: endoderm formation (GO:0001706)
Species: Danio rerio
Database: FishEnrichr library GO Biological Process GeneRIF
Set type: genes linked to the term through PubMed papers that mention both

Genes (19):
nanog lft2 cxcr4a vtg1 ndr2 cdh2 jag2b jag1b ndr1 apela eaf1 lft1 eaf2 tdgf1 smad2 192346 wnt4 net1 foxi1
